Organism: Mus musculus
Source: Mouse Genome Informatics, Mammalian Phenotype annotations of single-gene genotypes
Further genes annotated only to more specific terms: 343

Genes whose perturbation gives this phenotype (1):
- Brdt (bromodomain, testis-specific): Brdt<tm1a(EUCOMM)Wtsi>/Brdt<tm1a(EUCOMM)Wtsi> PMID:26994494

Phenotype: abnormal male accessory sex gland morphology
any structural anomaly of any gland, other than the gonad, associated with the genital tract, such as the ampulla of the ductus deferens and the bulbourethral, prostate and seminal vesicles of the male
Identifier: MP:0013330
Parent terms: is a abnormal male reproductive gland morphology; is a abnormal exocrine gland morphology
Child terms with annotated genes: abnormal prostate gland morphology (68); abnormal bulbourethral gland morphology (8); abnormal seminal vesicle morphology (305); abnormal ampullary gland morphology (1)
